# positive regulation of mast cell activation

Organism: Homo sapiens
Source: Harmonizome dataset GO Biological Process Annotations 2023
Set type: biological process
Association: gene-biological process associations from curated gene annotations
Measurement: association by literature curation

Any process that activates or increases the frequency, rate, or extent of mast cell activation. (Gene Ontology, GO_0033005)

Genes (7):
TSLP, HAVCR1, SPHK2, CRLF2, CD226, NECTIN2, NR4A3

Link: http://amigo.geneontology.org/amigo/term/GO_0033005
